# regulation of fibroblast proliferation

Organism: Homo sapiens
Source: Gene Ontology annotations
Aspect: biological process
Evidence codes: IEA electronic annotation; TAS traceable author statement

Any process that modulates the frequency, rate or extent of multiplication or reproduction of fibroblast cells.

Genes annotated directly (2):
- CREB1 (cAMP responsive element binding protein 1): involved in, IEA
- CTNNB1 (catenin beta 1): involved in, TAS PMID:16858403

Further genes annotated to more specific terms (61):
ABL1, AGT, AQP1, B4GALT7, BMI1, BTC, CCNA2, CD300A, CD74, CDC6, CDC73, CDK4, CDK6, CDKN1A, DAB2IP, DDR2, DHX9, E2F1, EGFR, EMD, EREG, FBLN1, FN1, FTH1, GAS6,
GSTP1, HTN3, IGF1, IL13, LIG4, LTA, MED25, MIF, MIR17, MIR494, MORC3, MYB, MYC, NF1, NLRC3, PARP10, PAWR, PDGFA, PDGFB, PDGFC, PDGFD, PDGFRA, PEX2, PLA2G1B, PML,
S100A6, SFRP1, SIRT6, SKI, SPHK1, TP53, TP53INP1, TRIM32, WNT1, WNT2, WNT5A

Identifier: GO:0048145
Parent terms: is a regulation of cell population proliferation
Regulates: regulates fibroblast proliferation
Child terms with annotated genes: positive regulation of fibroblast proliferation (40); negative regulation of fibroblast proliferation (22); regulation of hepatic stellate cell proliferation (2); regulation of pancreatic stellate cell proliferation (1)
